Organism: Homo sapiens
Source: DGIdb

Targets (4):
- PIK3CA (phosphatidylinositol-4,5-bisphosphate 3-kinase catalytic subunit alpha): inhibitor; GuideToPharmacology
- PIK3CG (phosphatidylinositol-4,5-bisphosphate 3-kinase catalytic subunit gamma): inhibitor; GuideToPharmacology
- PIK3CD (phosphatidylinositol-4,5-bisphosphate 3-kinase catalytic subunit delta): inhibitor; GuideToPharmacology
- PIK3CB (phosphatidylinositol-4,5-bisphosphate 3-kinase catalytic subunit beta): inhibitor; GuideToPharmacology

Compound: COMPOUND 5D [PMID: 31335136]
